# mitochondrial ribosome

Organism: Homo sapiens
Source: Harmonizome dataset GO Cellular Component Annotations 2025
Set type: cellular component
Association: gene-cellular component associations from curated gene annotations
Measurement: association by literature curation

A ribosome found in the mitochondrion of a eukaryotic cell; contains a characteristic set of proteins distinct from those of cytosolic ribosomes. (Gene Ontology, GO_0005761)

Genes (22):
MRPL37, MRPL49, MRPL51, MRPL40, MRPL18, MTG2, MRPL11, MRPL30, MRPL20, MRPL13, MRPL57, MRPL48, MRPL43, MRPS14, MRPS34, MRPL39, MTG1, MRPL9, MRPL35, MRPL32, MRPS22, MRPL34

Link: http://amigo.geneontology.org/amigo/term/GO:0005761
